# Microalbuminuria

Organism: Homo sapiens
Source: Harmonizome dataset DisGeNET Gene-Phenotype Associations
Set type: phenotype
Association: gene-phenotype associations curated from genetic association studies
Measurement: genetic association by data aggregation from genome-wide association and other genetic association studies

Genes (27):
- ABCC8 (ATP binding cassette subfamily C member 8)
- ACOXL (acyl-CoA oxidase like)
- AHR (aryl hydrocarbon receptor)
- CASZ1 (castor zinc finger 1)
- CCHCR1 (coiled-coil alpha-helical rod protein 1)
- CGNL1 (cingulin like 1)
- COL4A3 (collagen type IV alpha 3 chain)
- CUBN (cubilin)
- CYGB (cytoglobin)
- FBXL20 (F-box and leucine rich repeat protein 20)
- FRS2 (fibroblast growth factor receptor substrate 2)
- FTO (FTO alpha-ketoglutarate dependent dioxygenase)
- GCK (glucokinase)
- HLA-DRB1 (major histocompatibility complex, class II, DR beta 1)
- INS (insulin)
- KCNJ11 (potassium inwardly rectifying channel subfamily J member 11)
- LRMDA (leucine rich melanocyte differentiation associated)
- MYL3 (myosin light chain 3)
- PDX1 (pancreatic and duodenal homeobox 1)
- PRCD (photoreceptor disc component)
- SHROOM3 (shroom family member 3)
- SNX17 (sorting nexin 17)
- ST8SIA6 (ST8 alpha-N-acetyl-neuraminide alpha-2,8-sialyltransferase 6)
- STAT3 (signal transducer and activator of transcription 3)
- TTC39C (tetratricopeptide repeat domain 39C)
- TYRO3 (TYRO3 protein tyrosine kinase)
- WWC1 (WW and C2 domain containing 1)

Link: https://www.disgenet.org/browser/0/1/0/C0730345
